# CAL-120

Organism: Homo sapiens
Source: Harmonizome dataset GDSC Cell Line Gene Expression Profiles
Set type: cell line
Association: gene-cell line associations by differential expression of gene across cell lines
Measurement: gene expression by microarray

disease: adenocarcinoma, breast (Cell Line Ontology, CLO_0002179)

High expression (206):
ARL1, IRF3, GINS4, EIF6, CNOT2, SFRP1, PSG2, PRMT1, XPO6, RRAS, TBC1D10B, PSG9, VDAC3, NOSIP, MAP2K2, PIP4K2C, OXTR, CCT2, FIBP, ZNF580, MAP4, BRF2, TSPAN31, ERLIN2, DCTN2,
BTN2A3P, LSM1, MMP24, SAC3D1, TMF1, PFDN1, METTL1, GFRA4, PSG6, TCTA, B4GALNT1, DNAH7, DAP, PSG1, OR11A1, PSG5, DCTPP1, PIH1D1, CTDSP2, FNTA, OS9, LETM1, IP6K1, EXOC7, TDRD12,
YEATS4, CDK4, DDHD2, ARHGDIA, ARL2, PTPRR, ITGBL1, CPA4, PSG3, RTL8C, IKBKB, TSFM, CHMP6, CCDC85B, PSG7, TBCD, FGFR1, PTH, SLC18A3, ABI3BP, BIRC5, POLR2L, ADD1, PLPBP, NRSN2,
TAF10, NPLOC4, PCYT2, CDH18, RASSF1, TARBP2, NCLN, KCTD2, PLIN3, ANK1, EIF4EBP1, PSG4, U2AF2, MBOAT7, EDDM3A, CAPNS1, GPS1, HGS, CDH10, WNT5B, ZNF304, USP14, EEF1AKMT3, NME6, CD2BP2,
AQP5, ZNF835, ZNF428, PIMREG, UBE2M, AP3M2, ASAP1-IT1, ZNF365, NPTX1, CCDC86, RNF40, CDC20, APEH, ARL15, CYB5R2, ANGPTL7, CEP250, ACTC1, AIPL1, MS4A12, GATB, TUSC2, NF2, CDCA3, POLB,
TEX261, NAPA, AGTR1, BCKDK, MOSPD1, RGS7, H4C13, ZNF629, HDLBP, MICU1, FOXM1, CYB561D2, FZD2, MLF2, ACOT8, DIO2, CHPT1, CUTA, GPX1, TIMM8B, SERPINB7, HUNK, NAA80, KLF8, USP5,
GATAD2A, RNF123, MRPL12, SLC75A1, NHERF4, PPME1, VKORC1, PYCR1, FGF8, FEZ2, TLE4, ZNF688, SLC16A7, GNA11, SRM, PPP2R5B, LILRA5, PRPF31, WDR62, NIN, MGP, CCN5, BANF1, EBNA1BP2, MYBL2,
TK1, NUP85, H2AX, GMPPB, PKMYT1, TRIM58, SEC14L1, CRYBB2, PRR13, SLC27A5, TYRP1, DST, SLC17A6, DNAH2, LRTOMT, RFNG, SEC24C, GJA3, ISOC2, ADAMTS6, GNAI2, GOLGA7, FLT3LG, MMP20, GNG5,
ZSWIM8, KRT76, CELA3B, COQ2, PRKAR2A, PSRC1

Low expression (110):
SUPT7L, GSR, GIT2, HIP1, ICE2, CCDC28A, CREBBP, PALB2, RTF1, ASH1L, THUMPD1, TNFSF4, NR2C2, MGC12488, NMD3, FRAT2, ZC3H11A, MAP3K7, VPS41, BTG3, KCTD12, GSE1, LARGE1, LMBRD1, RHOT1,
LIAS, SDF2, DCLRE1A, MAP3K2, GSPT2, B4GALT3, SNRK, NHLRC2, SF3B1, ZBED4, CHRNB2, PUM1, RPS6KB1, CORO2B, ARID4A, ZSCAN32, MRPS18C, ZNF318, SIRAL2, AUTS2, ST13, EIF1B, USP21, CGGBP1, ZNF200,
CDC73, PDCD6IP, SLC22A5, RASSF3, STAT5B, REPS1, DDX17, COPS2, DKFZP586I1420, WBP4, CLASP2, SEL1L, PARP16, PELI1, BMP8B, CBLL1, NPTN, TUBGCP3, KRIT1, KBTBD2, ZBTB11, TANK, MARF1, TOP2B, UBE2E1,
AVL9, RNF115, INVS, SPG11, UFL1, EIF3A, SS18L2, CEP97, IPCEF1, RPUSD2, SDCCAG8, TRMT13, ATXN7, TM2D3, DPY19L1P1, TNFRSF11B, RABGAP1L, C3AR1, GGTLC1, METAP2, TMEM168, DUSP12, SSBP3, ZNF250, DMTF1,
EXOC4, JAK2, SACM1L, ATP11A, CCDC59, ARNT, RNF111, YIPF4, DAZAP2, GGA2
